# GO0042536 negative regulation of tumor necrosis factor biosynthetic process

Organism: Mus musculus
Source: miEAA, miRWalk GO mature

microRNAs (1):
- mmu-miR-466l-3p
